Organism: Macaca mulatta
Source: Gene Ontology annotations
Aspect: molecular function
Evidence codes: IBA biological aspect of ancestor; IEA electronic annotation

Genes annotated directly (8):
- GDE1: enables, IEA; IBA
- GDPD1: enables, IEA
- GDPD3: enables, IEA
- GDPD4: enables, IBA; IEA
- GPCPD1: enables, IEA
- GDPD5: enables, IEA; IBA
- ENPP6: enables, IBA; IEA
- GDPD2: enables, IEA; IBA

GO term: glycerophosphodiester phosphodiesterase activity
Catalysis of the reaction: a glycerophosphodiester + H2O = an alcohol + sn-glycerol 3-phosphate.
Identifier: GO:0008889
Parent terms: is a phosphoric diester hydrolase activity
